# hsa-miR-625-3p

Organism: Homo sapiens
Source: ENCORI (starBase), predicted sites supported by Argonaute CLIP-seq

Targets (254):
TMEM106B, CSNK1A1, ZBTB34, SRGAP1, ELL2, CCDC144A, TAOK1, PURA, KLF12, U2SURP, ATAD1, RNF111, NEMP1, DENND4A, KLF9, DESI2, NRIP3, BICRAL, FAM177A1, SLC71A1, RNF2, KIAA0040, LSM14A, MKLN1, ARHGAP29,
TBL1XR1, SOCS4, SEC23IP, MBNL1, DMD, C7orf25, PAK2, TGFBR1, SSR3, MBNL3, ESM1, GNPNAT1, STK26, PRRC1, LMTK2, INTS8, ARMC8, PPP6R3, GPR137C, DR1, IGFBP5, NBEAL1, SLC30A9, SEC24A, NR4A3,
ZFYVE16, GCLM, USP47, KRAS, AC098850.3, CTSS, RPRD1A, NSD3, PPP6C, PHLPP2, CERT1, FOSL2, MXI1, KRIT1, KLF5, CD2AP, PHAX, AC118553.2, PGM2L1, SLC2A13, ZNF264, PTAR1, USP9X, SSX2IP, NFIB,
WIPI1, HNRNPK, SRSF11, PNISR, SOX11, CHD9, ITSN2, ARSB, CMPK1, WDR26, TNRC6B, HINT3, YTHDC2, ZBTB44, RBM12B, RAVER2, CEP120, JADE3, KIFBP, BRWD3, POLR1F, ADAMTS1, NIPBL, MDM2, MPHOSPH6,
BLOC1S6, SGMS2, GALNT1, ITGA1, TPD52, HAPSTR1, PODXL, NR3C1, CCT6A, GNAQ, CD109, FYRD1, THRAP3, HELZ, VAMP4, DNAJA2, WDR77, ZC3H6, TMEM33, ZFP28, ETV1, RMND5A, FAM241A, NECAB1, RBM27,
LPP, CAMK4, ZNF571, TMED2, ATRNL1, ATF7IP, PRLR, DPY19L1, ZFPM2, STARD4, POPDC1, OSMR, PAPOLA, TET1, THAP6, MFSD1, STRN, GNPTG, DNAJA1, FMNL2, LGR5, RSBN1, CREBBP, PTN, WDR82,
TNFSF11, SAMD8, PAWR, CAVIN2, ZNF148, BCAT1, ZBTB33, NANP, LNPK, ABHD3, AC010132.3, CAV2, MFAP3, MAD2L1, ACTR10, NRAS, ACSL6, SLC5A3, KITLG, PSD3, GSE1, PDE4D, ZNF260, PRTG, CCDC71L,
GOLGA8B, PHACTR2, NDN, SMARCA1, POMP, LEPROTL1, KLHL23, ARHGAP5, GTF2A1, ARL5A, CADM2, UBE2W, RAB11A, KIF13A, EIF4E, ARID2, SLC8A1, CPEB4, STK17B, RCN1, SLC39A10, METTL15, SDE2, ZSWIM6, CCNT2,
PLPPR4, SMIM15, FOXN2, ASPM, SKAP2, TET2, ADAM22, OSBPL8, PPIG, CLASP2, TMEM18, RBFOX2, CARF, PPP1R15B, HIF1A, C5orf24, HIPK2, TNPO1, ABHD17B, APPBP2, TACC1, LARP1B, MAT2B, BTBD7, EXOC8,
CSDE1, PRPF4, SIKE1, MKRN2, EIF1AX, GTF3C3, ABCA1, PDE3A, SPRED1, CCSAP, ERBIN, ZNF12, XIAP, MIB1, NSD2, CCNT1, NR1D2, IGFBP1, RASSF8, KIF5C, TENT4B, ZBTB2, RIMOC1, TEAD1, B3GNT5,
PDLIM5, COBLL1, HMGA2, GGPS1
